Apis mellifera ligustica: curated Gene Ontology annotations
Source: UniProt-GOA
Evidence codes: IDA direct assay; ISS sequence or structural similarity

mitochondrial inner membrane (cellular component, GO:0005743)
- COI (Cytochrome c oxidase subunit 1): located in, ISS
- COII (Cytochrome c oxidase subunit 2): located in, ISS
- COIII (Cytochrome c oxidase subunit 3): located in, ISS
- MT-CYB (Cytochrome b): located in, ISS

plasma membrane (cellular component, GO:0005886)
- Tret1 (Facilitated trehalose transporter Tret1): located in, IDA PMID:20035867

cytochrome-c oxidase activity (molecular function, GO:0004129)
- COI: enables, ISS
- COII: enables, ISS
- COIII: enables, ISS

trehalose transmembrane transporter activity (molecular function, GO:0015574)
- Tret1: enables, IDA PMID:20035867

lactose transport (biological process, GO:0015767)
- Tret1: NOT involved in, IDA PMID:20035867

maltose transport (biological process, GO:0015768)
- Tret1: NOT involved in, IDA PMID:20035867

sucrose transport (biological process, GO:0015770)
- Tret1: NOT involved in, IDA PMID:20035867

trehalose transport (biological process, GO:0015771)
- Tret1: involved in, IDA PMID:20035867
